Gene list: Biotin-thiamine-responsive basal ganglia disease ORPHA:65284
Species: Homo sapiens
Database: Enrichr library Orphanet Augmented 2021
Set type: genes associated with a disease
Resource: http://www.orphadata.org/

Genes (101):
A1CF, ABCA6, ABCA9, ABCC6, ABCC9, ABCG5, ACACB, ACKR2, ACSM2A, ACSM2B, ADAM32, ADAMTSL3, ADH1B, ADH4, ADIPOQ, ADRA1A, AGMO, AGXT, AKR1B15, ALDH1L1, ANKS4B, ANXA13, APOB, AQP7, ASPA,
ATXN3, BHMT, BHMT2, C4BPB, CA5A, CCDC122, CCL16, CFAP69, CNKSR3, CPN2, CYP1A2, CYP2B6, CYP2C9, CYP3A4, CYP3A5, CYP4A11, CYP4A22, CYP8B1, DIP2C-AS1, DIPK2B, FADS6, FAM47E, FMO5, FRK, G6PC1,
GALR1, GPLD1, HIF3A, HNF4A, HNRNPA1P54, HRG, HSD17B2, HYKK, INMT, INTU, ITIH5, IYD, KLB, KNG1, LECT2, MIA2, MIPOL1, MOGAT3, MYORG, NOPCHAP1, NR5A2, PCK1, PDE11A, PKD1L2, PLG,
PON3, RDH16, SCTR, SERPINA10, SLC13A5, SLC15A1, SLC17A4, SLC19A3, SLC22A25, SLC22A9, SLC27A5, SLC3A1, SMLR1, SPATA6L, SPP2, SPTLC3, SULT1C2, SULT1C5P, SULT2A1, TAT, TFPI, TLCD2, TMEM45A, TTPA, UGT1A1,
ZG16
